GO term: calmodulin-dependent protein phosphatase activity
Species: Sus scrofa
Database: Gene Ontology annotations
Description: Catalysis of the reaction: protein serine/threonine phosphate + H2O = protein serine/threonine + phosphate, dependent on the presence of calcium-bound calmodulin.
Identifier: GO:0033192
Synonyms: calcium- and calmodulin-dependent protein phosphatase activity; calcium/calmodulin-dependent protein phosphatase activity
Parent terms: is a calcium-dependent protein serine/threonine phosphatase activity
Aspect: molecular function
Evidence codes: IBA biological aspect of ancestor; IEA electronic annotation; ISS sequence or structural similarity

Genes annotated directly (4):
- PPM1F (protein phosphatase, Mg2+/Mn2+ dependent 1F): enables, ISS; IEA
- PPP3CC (protein phosphatase 3 catalytic subunit gamma): enables, IEA
- PPP3CA (protein phosphatase 3 catalytic subunit alpha): enables, IEA; IBA
- PPP3CB (protein phosphatase 3 catalytic subunit beta): enables, IEA; IBA
